GO term: RNA repair
Species: Danio rerio
Database: Gene Ontology annotations
Description: Any process that results in the repair of damaged RNA.
Identifier: GO:0042245
Parent terms: is a RNA metabolic process
Aspect: biological process
Evidence codes: IEA electronic annotation

Genes annotated directly (1):
- fto (FTO alpha-ketoglutarate dependent dioxygenase): involved in, IEA
